Organism: Drosophila melanogaster
Source: FlyBase phenotype annotations (phenotypic class, or the anatomical structure affected)

Genes whose perturbation gives this phenotype (3):
- Abd-B (Abdominal B): Abd-B<iab-6.cocu> PMID:23555301; Abd-B<iab-6,7.IH> PMID:23555301
- Appl (beta amyloid protein precursor-like): Appl<d> PMID:40676215
- dve (defective proventriculus): dve<01738> (somatic clone) PMID:22427829; dve<E181> PMID:22427829

Phenotype: male accessory gland secondary cell
Cell type found in at the distal tip of both lobes of the male accessory gland. These cells are large, spherical and binucleate with large vacuoles. There are approximately 43 secondary cells interspersed with around 1000 main cells per lobe.
Identifier: FBbt:00004961
Synonyms: secondary secretory cell
Parent terms: is a semen-secreting cell of the male accessory gland
